Disease: Orchitis
Species: Homo sapiens
Database: DisGeNET, all sources
UMLS: C0029191
Class: Disease or Syndrome

Score 0.1 to 0.3 (21):
CD86, CCR5, IL6R, PECAM1, CCL2, CCL5, IL10, FAS, C4A, CCR1, HLA-B, IL12A, MEFV, STAT4, TLR4, TNFRSF1A, KLRC4, ERAP1, IL23R, UBAC2, IL12A-AS1

Score below 0.1, mostly text-mined (9):
TLR3, CYP19A1, IL17A, LGALS1, PLAAT4, SSRP1, FST, PARPBP, ADM2
